Organism: Canis lupus familiaris
Source: Gene Ontology annotations
Aspect: biological process
Evidence codes: ISS sequence or structural similarity

Genes annotated directly (1):
- GLUL (glutamate-ammonia ligase): involved in, ISS

Further genes annotated to more specific terms (1):
ZDHHC8

GO term: protein palmitoylation
The covalent attachment of a palmitoyl group to a protein.
Identifier: GO:0018345
Synonyms: protein amino acid palmitoylation
Parent terms: is a protein lipidation; is a protein acylation
Child terms with annotated genes: peptidyl-L-cysteine S-palmitoylation (1)
